Organism: Homo sapiens
Source: DisGeNET, all sources
Class: Disease or Syndrome

Score 0.3 or more (3):
CISH, PLAT, TIRAP

Score 0.1 to 0.3 (5):
- CPB2 (carboxypeptidase B2)
- CRP (C-reactive protein)
- PTPRG (protein tyrosine phosphatase receptor type G)
- SLC9A6 (solute carrier family 9 member A6)
- BTBD8 (BTB domain containing 8)

Score below 0.1, mostly text-mined (224):
AMBP, IL6, ALB, IL10, CFH, TNF, SMUG1, SUMF2, MRTFA, CAT, FN1, MBL2, TLR4, UBAC1, IL1B, ITGAM, LBP, TLR5, NOD2, PTPRVP, SPESP1, VIM2P, CALCA, CASP3, CSF2,
CTAA1, EMP1, GAST, G6PD, GALNS, IFNG, IL1RN, CXCL8, ITGB2, LAMC2, LNPEP, MT-CO2, SERPINB6, PTGS2, SAG, TAFAZZIN, TLR2, UROD, VIM, HACD1, CAP1, SORBS1, ADAMTS13, ACKR5, BRD4,
CD248, HAMP, PAGR1, SFTPA2, OCLN, MTCO2P12, ACP3, ADRB2, ANGPT2, APRT, ARRB2, B2M, BAG1, SERPING1, C3, VPS51, CASP1, CD68, CHI3L1, ERCC8, ABCC2, CPE, CLDN7, CS, CSF3,
CSH1, CSH2, CYLD, DAPK3, DEFB1, DEFB4A, EDN3, EGF, F2, F12, FUT2, GLI1, CXCL1, HGF, HLA-DRA, HMGB1, HSPA9, IARS1, IFNA1, IFNA13, IFNAR1, IGF1R, IL1A, IL2, IL7,
IL12RB1, IL15, IL17A, IL18, IMPA1, CXCL10, INSRR, KCNMB1, LCT, LTA, MAP2, MFAP1, CXCL9, MSR1, NR4A2, NFKBIE, NHS, NOS3, P2RX7, SERPINE1, REG3A, PIP, PLA2G4A, PLG, PRF1,
MAPK3, PRTN3, RAB3IL1, RAG1, RARB, RPS19, SAFB, ATXN1, SCD, CCL2, CCL3, CCL5, CCL11, SELPLG, SET, SHH, SLC25A1, SPP1, SSRP1, STAT4, TAT, TEK, TFF2, TGFB1, THBS1,
TIMP1, UMOD, VEGFA, VIP, VTN, VWF, ZFP36, BRAP, ST11, ASAP2, TRPA1, CLDN1, ABCG2, SETD1A, SRA1, APBB3, RTN3, KAT5, MRPS30, PAPOLA, WDHD1, PHB2, PDAP1, TUSC2, SH3BP4,
GPSM1, FOXD3, SGSM3, REM1, ASAP1, CDON, IRAK4, GLRX5, PHF20, MARCHF2, IL23A, SUFU, IL17D, TLR9, XRN1, MTPAP, DEFB103B, SPPL2B, CHPT1, PGLYRP4, MAVS, SEMA6A, KLHL1, TNMD, SIL1,
IPO4, DHDDS, GRHL2, RNASEH2C, IL33, IMP4, NLRP3, PGLYRP2, DEFB104A, PCSK9, COPD, ASPG, DEFB103A, DEFB104B, SFTPA1, CCR2, C20orf181, SYCE1L, DIP, MFT2, IS5, DEFB4B, PERCC1, LINC02605

Disease: Bacteremia
UMLS: C0004610
